Gene-disease associations from all sources, text mining included, DisGeNET
Organism: Homo sapiens

Left ventricular mass: EXT1, NCAM1, KIF6, CERS6, PKD1L3
Left ventricular overload: JARID2
Left ventricular septal hypertrophy: LZTR1
Left ventricular thrombus: DMD, F10, BEST1
Left-Right Axis Malformations: ACVR2B, ZIC3
Left-Sided Breast Neoplasms: CYP19A1, TGFB1
Leg dystonia: PARK7
Leg ischaemia: VEGFA, EPO, PC, THBS1, ANGPTL4
Legionella pneumophila pneumonia: IFNG, MBL2, POMC, TOLLIP
Leiomyoma of esophagus: KIT, COL4A6, MEN1, PDGFRA
Leiomyoma of small intestine: ALK
Leiomyoma, Epithelioid: COL4A5, COL4A6, BCL2, KIT
Leiomyomatosis peritonealis disseminata: CYP19A1, MED12
Leiomyomatosis, esophageal and vulval, with nephropathy: COL4A6, COL4A5
Leishmania mexicana disease: HSPA4, PPARG
Leishmania tropica disease: HSPA4
Lemierre Syndrome: MTHFR, SLC9A6
Lenegre's disease: SCN5A
Length-dependent peripheral neuropathy: SNAP25, CST7, DBNL
Lens Diseases: SIAH2, C1QTNF5, ADAMTSL4, CSK
Lens tremulous: LOXL1, ADAMTS17
Lenticulostriate Vasculopathy: IFIH1
Lentiginosis Profusa: SASH1
Lentiglobus: OCRL
Lenz Majewski hyperostotic dwarfism: PTDSS1
Leprosy in children: IFNGR1
Leprosy neuropathy: IFNG, SDHD, TNF
Leprosy reversal reaction: TLR1, TLR2
Leptin measurement: DOCK2, GCKR, SPTB, COBLL1, FTO
Leptomeningitis: CSF2, LAMC2
Leri pleonosteosis: SMAD6, SDC2, GDF6
Lesch-Nyhan Syndrome, Neurologic Variant: HPRT1
Lesion of fallopian tube: TP53
Lesion of rectum: TCF21, CORO7
Lesions in the basal ganglia: SERAC1
Lester's sign: LMX1B
Lethal Arthrogryposis With Anterior Horn Cell Disease: GLE1
Lethal Congenital Contracture Syndrome 2: ERBB3
Lethal short-limbed short stature: FGFR3
Lethal tight skin contracture syndrome (disorder): LMNA, ZMPSTE24, FST, SLC27A4
